Organism: Rattus norvegicus
Source: miEAA, miRWalk GO mature

microRNAs (1):
- rno-miR-98-5p

microRNA set: GO0033574 response to testosterone stimulus
